PSEUDOEPHEDRINE
Homo sapiens, Enrichr library DGIdb Drug Targets 2024

Set type: protein targets of a drug or compound
Resource: https://dgidb.org/

Genes (15):
- CYP2C9 (cytochrome P450 family 2 subfamily C member 9)
- ALOX15 (arachidonate 15-lipoxygenase)
- PKM (pyruvate kinase M1/2)
- ADRA1A (adrenoceptor alpha 1A)
- CYP2D6 (cytochrome P450 family 2 subfamily D member 6 (gene/pseudogene))
- SLC6A2 (solute carrier family 6 member 2)
- ALOX15B (arachidonate 15-lipoxygenase type B)
- HSD17B10 (hydroxysteroid 17-beta dehydrogenase 10)
- CYP3A4 (cytochrome P450 family 3 subfamily A member 4)
- GLA (galactosidase alpha)
- THPO (thrombopoietin)
- CYP2C19 (cytochrome P450 family 2 subfamily C member 19)
- ADRB2 (adrenoceptor beta 2)
- ADRA2A (adrenoceptor alpha 2A)
- SLC6A3 (solute carrier family 6 member 3)
